# duodenum cancer

Organism: Drosophila melanogaster
Source: Alliance of Genome Resources disease annotations
Evidence codes: IEA electronic annotation

A small intestine cancer that is located in the beginning section of the small intestine.

Associated genes (1):
- PolE1 (DNA polymerase epsilon subunit 1): implicated via orthology, IEA based on POL2 (Sce)

Further genes annotated to more specific terms (1):
Mnn1

Identifier: DOID:10021
Synonyms: cancer of duodenum; duodenal cancer
Parent terms: is a small intestine cancer; is a Duodenal Neoplasms
Child terms with annotated genes: duodenal gastrinoma (1)
